Organism: Mus musculus
Source: MSigDB 2026.2.Mm, Mammalian Phenotype Ontology

Members (276):
4933430I17Rik, Aak1, Acadm, Acan, Adamts17, Adgrv1, Adnp2, Ahsg, Akap11, Aktip, Alx4, Amt, Ankib1, Ankrd27, Aplp2, App, Aqp9, Arap1, Arid4a, Arid5b, Arih1, Arl15, Arsb, Atg13, Atp6v0d1,
Atxn7l3, B3gat3, Bach2, Bbs5, Bbs9, Bicdl1, Bpnt2, Brd4, Bscl2, Btbd9, Cab39, Capn10, Cbfb, Cbs, Ccdc33, Cd44, Cemip, Chd2, Chpf, Chst11, Chst12, Chsy1, Chsy3, Col2a1, Col9a2,
Colec10, Comp, Csgalnact1, Cstb, Ctsk, Cyp27b1, Dbndd2, Dcaf5, Ddr2, Dennd10, Dhx9, Dnajc21, Dnase1l2, Dpp9, Duox2, Dym, Ebf2, Echs1, Ecrg4, Edem1, Egr1, Egr2, Elapor1, Elovl5, Epdr1,
Epg5, Esr1, Evc, Evc2, Ewsr1, Fam20a, Fam20b, Fblim1, Fbn1, Fbxl22, Fbxo11, Fgf18, Fgf9, Fgfr1, Fgfr3, Flnb, Fmn1, Fmnl2, Fndc3a, Ftl1, G2e3, Gab2, Gdf5, Ggt1, Ghr,
Gli2, Gli3, Glyr1, Gnl1, Golph3, Gpc6, Gpr108, Gzf1, Hells, Hgsnat, Hmmr, Icos, Ift172, Igfbp3, Ihh, Il31, Ing4, Inpp4b, Iqce, Iqgap1, Irak2, Irs1, Itga10, Itm2c, Jkamp,
Kbtbd8, Kcnip3, Kl, Kpna6, Laptm4a, Lbr, Lbx1, Lep, Lepr, Lgmn, Lmna, Lnpk, Lrrk1, Ltbp3, Ltn1, Mamld1, Map4k5, Marchf6, Mas1, Matn3, Mbd5, Med25, Meis3, Mex3c, Mir129-2,
Mir140, Mir92-1, Mmp13, Mmp9, Mosmo, Msx2, Mxra7, Myc, Nabp2, Nacc1, Nek1, Neurod2, Nfxl1, Notch2, Nppc, Npr2, Nr1d1, Nras, Nubp2, Nxn, Pacs2, Pals2, Pappa, Pappa2, Pbxip1,
Pcdh18, Pdlim4, Pdzd8, Pepd, Pgam5, Pgap4, Phex, Phf20l1, Phospho1, Pitx1, Pkdcc, Pkia, Plag1, Plekhm1, Pole4, Postn, Pou2af3, Ppib, Ppm1a, Ppp6c, Prdm14, Prdm4, Prkg2, Prodh, Prpsap2,
Prrt2, Prrx1, Pthlh, Ptp4a1, Ptp4a2, Rabgap1, Rai2, Raly, Rasal3, Rbfox1, Rcan2, Rcn1, Rnf43, Ror2, Rpl38, Rspo2, Scube2, Septin5, Serpinb12, Setd2, Setd3, Sgsh, Sh3bp2, Sh3pxd2b, Slc10a7,
Slc13a5, Slc22a17, Slc29a1, Slc30a4, Slc39a14, Slc7a8, Smoc1, Spata6, Spred2, Spry4, Sptbn2, Syngr3, Syt17, Tanc2, Tbx4, Tent5a, Tfpi2, Tg, Thra, Thrb, Tmem125, Tmem256, Tmem63b, Tmem86a, Tmprss6,
Tnfsf11, Tox2, Trex1, Ttc28, Ubap2l, Ube2g1, Ube2j1, Ube2j2, Ube3c, Ube4a, Ubr7, Uxs1, Vdr, Vgf, Vkorc1, Vps33a, Wnt10a, Wwp1, Xrcc5, Xylt1, Ypel3, Ywhaz, Zbtb16, Zfp260, Zfp831,
Zscan10

Gene set: MP_SHORT_TIBIA
reduced length of the medial and larger bone of the lower leg
Exact source: MP:0002764
